Relations of Homo sapiens ILF2 in MSigDB transcription factor motif sets, through Pathway Commons

ILF2 has its expression controlled by PCBP1; SOX9.